# L-glutamate N-acetyltransferase activity, acting on acetyl-L-ornithine as donor

Organism: Candida tropicalis MYA-3404
Source: Gene Ontology annotations
Aspect: molecular function
Evidence codes: IEA electronic annotation

Catalysis of the reaction: N2-acetyl-L-ornithine + L-glutamate = N-acetyl-L-glutamate + L-ornithine.

Genes annotated directly (1):
- ECM42 (glutamate N-acetyltransferase): enables, IEA

Identifier: GO:0004358
Synonyms: 2-N-acetyl-L-ornithine:L-glutamate N-acetyltransferase activity; acetyl-L-glutamate:acetyl-L-ornithine transacetylase activity; acetylglutamate-acetylornithine transacetylase activity; acetylglutamic-acetylornithine transacetylase activity; acetylornithine glutamate acetyltransferase activity; alpha-N-acetyl-L-ornithine:L-glutamate N-acetyltransferase activity
Parent terms: is a L-amino-acid N-acetyltransferase activity
